Cytochrome complex
Homo sapiens, Harmonizome dataset CM4AI U2OS Cell Map Protein Localization Assemblies

A protein complex in which at least one of the proteins is a cytochrome, i.e. a heme-containing protein involved in catalysis of redox reactions. (Gene Ontology, GO_0070069)

Set type: biological term
Association: protein-biological term associations from integrated AP-MS interactions and IF imaging
Measurement: association by data aggregation

Genes (16):
- AIFM1 (apoptosis inducing factor mitochondria associated 1)
- CCNI (cyclin I)
- COX4I1 (cytochrome c oxidase subunit 4I1)
- COX5B (cytochrome c oxidase subunit 5B)
- COX6B1 (cytochrome c oxidase subunit 6B1)
- COX6C (cytochrome c oxidase subunit 6C)
- COX7A2L (cytochrome c oxidase subunit 7A2 like)
- GFER (growth factor, augmenter of liver regeneration)
- MIX23 (mitochondrial matrix import factor 23)
- PDCD2L (programmed cell death 2 like)
- PDHA1 (pyruvate dehydrogenase E1 subunit alpha 1)
- PDHX (pyruvate dehydrogenase complex component X)
- TXN2 (thioredoxin 2)
- UQCRC1 (ubiquinol-cytochrome c reductase core protein 1)
- UQCRC2 (ubiquinol-cytochrome c reductase core protein 2)
- UQCRQ (ubiquinol-cytochrome c reductase complex III subunit VII)
